# regulation of calcineurin-NFAT signaling cascade

Organism: Homo sapiens
Source: Harmonizome dataset GO Biological Process Annotations 2023
Set type: biological process
Association: gene-biological process associations from curated gene annotations
Measurement: association by literature curation

Any process that modulates the frequency, rate or extent of the calcineurin-NFAT signaling cascade. (Gene Ontology, GO_0070884)

Genes (35):
ACTN3, AKAP5, AKAP6, ATP2B4, C10orf71, CAMTA1, CHERP, CHP1, CHP2, CIB1, CLEC7A, DYRK2, EFHB, FHL2, GSK3B, HOMER2, HOMER3, IGF1, LACRT, LMCD1, MYOZ1, MYOZ2, PLCG2, PPP3CA, PPP3CB,
PPP3CC, PPP3R1, PPP3R2, PRNP, PTBP1, RCAN1, SLC9A1, SPPL3, STIMATE, TNF

Link: http://amigo.geneontology.org/amigo/term/GO_0070884
